detoxification of cadmium ion
Mus musculus, Gene Ontology annotations

Any process that reduces or removes the toxicity of cadmium ion. These may include transport of cadmium away from sensitive areas and to compartments or complexes whose purpose is sequestration of cadmium ion.

Identifier: GO:0071585
Parent terms: is a detoxification of inorganic compound; part of stress response to cadmium ion
Child terms with annotated genes: cellular detoxification of cadmium ion (3)
Aspect: biological process
Evidence codes: IEA electronic annotation; IMP mutant phenotype; ISO sequence orthology

Genes annotated directly (2):
- Mt3 (metallothionein 3): involved in, IMP (occurs in hepatocyte) PMID:20371971
- Slc30a1 (solute carrier family 30 (zinc transporter), member 1): involved in, ISO; IEA

Further genes annotated to more specific terms (3):
- Abcb6 (ATP-binding cassette, sub-family B member 6)
- Slc11a1 (solute carrier family 11 (proton-coupled divalent metal ion transporters), member 1)
- Slc39a8 (solute carrier family 39 (metal ion transporter), member 8)
